isoniazid CTD 00006172
Homo sapiens, Enrichr library DSigDB

Set type: genes related to a drug: targets, kinase assay hits, perturbation signatures and literature links
Resource: http://tanlab.ucdenver.edu/DSigDB/DSigDBv1.0/

Genes (14):
GSTT1 INHBE PPARG ABCB1 CYP2E1 CYP2C9 NUPR1 CYP1A2 CYP2C8 DEPP1 PLOD2 NAT2 CYP3A4 AHR
